# cyclooxygenase pathway

Organism: Xenopus tropicalis
Source: Gene Ontology annotations
Aspect: biological process
Evidence codes: IBA biological aspect of ancestor

The chemical reactions and pathways by which prostaglandins are formed from arachidonic acid, and in which prostaglandin-endoperoxide synthase (cyclooxygenase) catalyzes the committed step in the conversion of arachidonic acid to the prostaglandin-endoperoxides PGG2 and PGH2.

Genes annotated directly (2):
- ptgs2 (prostaglandin-endoperoxide synthase 2): involved in, IBA
- ptgs1 (prostaglandin-endoperoxide synthase 1): involved in, IBA

Identifier: GO:0019371
Parent terms: is a arachidonate metabolic process; part of prostaglandin biosynthetic process
